urinary bladder cancer
Rattus norvegicus, Alliance of Genome Resources disease annotations

An urinary system cancer that results in malignant growth located in the urinary bladder.

Identifier: DOID:11054
Synonyms: bladder cancer; bladder cancers; cancer of bladder; cancer of the bladder; malignant tumor of urinary bladder; tumor of the bladder
Parent terms: is a urinary system cancer; is a Urinary Bladder Neoplasm
Child terms with annotated genes: bladder carcinoma (7)
Evidence codes: IDA direct assay; IEA electronic annotation; IEP expression pattern

Associated genes (194):
- Akt1: marker via orthology, IEA based on AKT1 (Hsa)
- Alox12: marker via orthology, IEA based on ALOX12 (Hsa)
- Amacr: implicated via orthology, IEA based on AMACR (Hsa)
- Ang: marker via orthology, IEA based on ANG (Hsa)
- Ang2: marker via orthology, IEA based on ANG (Hsa)
- Apex1: implicated via orthology, IEA based on APEX1 (Hsa)
- Areg: marker via orthology, IEA based on AREG (Hsa)
- Atp5mc2: implicated via orthology, IEA based on ATP5MC2 (Hsa)
- Atp5mc2l1: implicated via orthology, IEA based on ATP5MC2 (Hsa)
- Atp5mc2l2 (ATP synthase membrane subunit c locus 2 like 2): implicated via orthology, IEA based on ATP5MC2 (Hsa)
- Aurka: marker via orthology, IEA based on AURKA (Hsa)
- Axin1: implicated via orthology, IEA based on AXIN1 (Hsa)
- Bax: marker via orthology, IEA based on BAX (Hsa)
- Bax-ps2: marker via orthology, IEA based on BAX (Hsa)
- Bcl2 (BCL2, apoptosis regulator): implicated via orthology, IEA based on BCL2 (Hsa) | marker via orthology, IEA based on BCL2 (Hsa)
- Bcl2l1: marker via orthology, IEA based on BCL2L1 (Hsa)
- Birc5: marker via orthology, IEA based on BIRC5 (Hsa)
- Brca1: implicated via orthology, IEA based on BRCA1 (Hsa)
- Ca9: marker via orthology, IEA based on CA9 (Hsa)
- Casp3: marker via orthology, IEA based on CASP3 (Hsa)
- Casp9: implicated via orthology, IEA based on CASP9 (Hsa)
- Cav1: marker via orthology, IEA based on CAV1 (Hsa)
- Cbx7: marker via orthology, IEA based on CBX7 (Hsa)
- Ccnd1: marker via orthology, IEA based on CCND1 (Hsa)
- Ccnd3: marker via orthology, IEA based on CCND3 (Hsa)
- Ccne1: marker via orthology, IEA based on CCNE1 (Hsa)
- Ccng1: marker via orthology, IEA based on CCNG1 (Hsa)
- Cd44 (CD44 molecule): marker via orthology, IEA based on CD44 (Hsa)
- Cd82: marker via orthology, IEA based on CD82 (Hsa)
- Cd9 (CD9 molecule): marker via orthology, IEA based on CD9 (Hsa)
- Cdc25a: implicated via orthology, IEA based on CDC25A (Hsa)
- Cdc25b: marker via orthology, IEA based on CDC25B (Hsa)
- Cdh1: marker, IEP PMID:17167984 | marker via orthology, IEA based on CDH1 (Hsa)
- Cdh13: implicated via orthology, IEA based on CDH13 (Hsa)
- Cdk1: implicated via orthology, IEA based on CDK1 (Hsa)
- Cdk4: implicated via orthology, IEA based on CDK4 (Hsa) | marker, IEP PMID:16896691
- Cdkn1b: marker via orthology, IEA based on CDKN1B (Hsa)
- Cdkn2a: marker via orthology, IEA based on CDKN2A (Hsa)
- Cdkn2b: marker via orthology, IEA based on CDKN2A (Hsa) | implicated via orthology, IEA based on CDKN2B (Hsa)
- Chek2: implicated via orthology, IEA based on CHEK2 (Hsa) | marker, IEP PMID:21396995
- Col6a3: marker via orthology, IEA based on COL6A3 (Hsa)
- Comt: marker via orthology, IEA based on COMT (Hsa)
- Ctnna1: marker via orthology, IEA based on CTNNA1 (Hsa)
- Ctnnb1: implicated via orthology, IEA based on Ctnnb1 (Mmu) | marker via orthology, IEA based on CTNNB1 (Hsa)
- Ctsb: marker via orthology, IEA based on CTSB (Hsa)
- Cxcr2: implicated via orthology, IEA based on CXCR2 (Hsa)
- Cyp1a1: marker via orthology, IEA based on CYP1A1 (Hsa)
- Cyp1b1: marker via orthology, IEA based on CYP1B1 (Hsa)
- Cyp2c24: implicated via orthology, IEA based on CYP2C9 (Hsa)
- Cyp2c55: implicated via orthology, IEA based on CYP2C9 (Hsa)
- Cyp2c66: implicated via orthology, IEA based on CYP2C9 (Hsa)
- Dapk1: implicated via orthology, IEA based on DAPK1 (Hsa)
- Dnmt1: marker via orthology, IEA based on DNMT1 (Hsa)
- Dusp1: marker via orthology, IEA based on DUSP1 (Hsa)
- E2f1: marker via orthology, IEA based on E2F1 (Hsa)
- Eef1e1 (eukaryotic translation elongation factor 1 epsilon 1): marker via orthology, IEA based on EEF1E1 (Hsa)
- Egfr: marker via orthology, IEA based on EGFR (Hsa)
- Eno2: marker via orthology, IEA based on ENO2 (Hsa)
- Ephx1: implicated via orthology, IEA based on EPHX1 (Hsa)
- Erbb2: implicated via orthology, IEA based on ERBB2 (Hsa) | marker via orthology, IEA based on ERBB2 (Hsa)
- Erbb3: marker via orthology, IEA based on ERBB3 (Hsa)
- Erbb4 (erb-b2 receptor tyrosine kinase 4): marker via orthology, IEA based on ERBB4 (Hsa)
- Ercc2: implicated via orthology, IEA based on ERCC2 (Hsa)
- Esr2: marker via orthology, IEA based on ESR2 (Hsa)
- Ezh2: marker via orthology, IEA based on EZH2 (Hsa)
- F2: marker via orthology, IEA based on F2 (Hsa)
- Fanca: implicated via orthology, IEA based on FANCA (Hsa)
- Fas: implicated via orthology, IEA based on FAS (Hsa)
- Faslg: implicated via orthology, IEA based on FASLG (Hsa)
- Fgf1 (fibroblast growth factor 1): implicated via orthology, IEA based on FGF1 (Hsa)
- Fgf2: implicated via orthology, IEA based on FGF2 (Hsa)
- Fgfr2: implicated via orthology, IEA based on FGFR2 (Hsa)
- Fgfr3: implicated via orthology, IEA based on FGFR3 (Hsa)
- Fhit: implicated via orthology, IEA based on FHIT (Hsa)
- Fn1: marker via orthology, IEA based on FN1 (Hsa)
- Gstm1: implicated via orthology, IEA based on GSTM1 (Hsa)
- Gstm2: implicated via orthology, IEA based on GSTM1 (Hsa)
- Gstp1: marker, IEP PMID:21213404 | implicated via orthology, IEA based on GSTP1 (Hsa)
- Gstt1: implicated via orthology, IEA based on GSTT1 (Hsa)
- H19: implicated via orthology, IEA based on H19 (Hsa)
- Hk1: implicated, IDA PMID:23893687
- Hmbs: marker via orthology, IEA based on HMBS (Hsa)
- Hras (HRas proto-oncogene, GTPase): implicated via orthology, IEA based on HRAS (Hsa) | marker via orthology, IEA based on HRAS (Hsa)
- Hrasl1: marker via orthology, IEA based on HRAS (Hsa) | implicated via orthology, IEA based on HRAS (Hsa)
- Hspa1a: implicated via orthology, IEA based on HSPA1A (Hsa)
- Icam1: marker via orthology, IEA based on ICAM1 (Hsa)
- Ifng: marker via orthology, IEA based on IFNG (Hsa)
- Igfbp3: marker via orthology, IEA based on IGFBP3 (Hsa)
- Il1b: marker via orthology, IEA based on IL1B (Hsa)
- Il1rn: implicated via orthology, IEA based on IL1RN (Hsa)
- Il2: implicated via orthology, IEA based on IL2 (Hsa)
- Jup: marker via orthology, IEA based on JUP (Hsa)
- Kdm4a: marker via orthology, IEA based on KDM4A (Hsa)
- Kdm4b: marker via orthology, IEA based on KDM4B (Hsa)
- Kdm5b: marker via orthology, IEA based on KDM5B (Hsa)
- Kdr: implicated via orthology, IEA based on KDR (Hsa) | marker via orthology, IEA based on KDR (Hsa)
- Kiss1: marker via orthology, IEA based on KISS1 (Hsa)
- Kit: marker via orthology, IEA based on KIT (Hsa)
- Kras: implicated via orthology, IEA based on KRAS (Hsa)
- Krt5: marker, IEP PMID:7507402
- Map2k4: implicated via orthology, IEA based on MAP2K4 (Hsa)
- Mdm2: marker via orthology, IEA based on MDM2 (Hsa)
- Mgmt: implicated via orthology, IEA based on MGMT (Hsa)
- Mir152: marker via orthology, IEA based on MIR152 (Hsa)
- Mir494: implicated via orthology, IEA based on MIR494 (Hsa)
- Mki67 (marker of proliferation Ki-67): marker, IEP PMID:20367636
- Mlh1: marker via orthology, IEA based on MLH1 (Hsa)
- Mmp1: marker via orthology, IEA based on MMP1 (Hsa) | implicated via orthology, IEA based on MMP1 (Hsa)
- Mmp13: marker via orthology, IEA based on MMP13 (Hsa)
- Mmp1b: implicated via orthology, IEA based on MMP1 (Hsa) | marker via orthology, IEA based on MMP1 (Hsa)
- Mmp2: marker via orthology, IEA based on MMP2 (Hsa)
- Mmp9: marker via orthology, IEA based on MMP9 (Hsa)
- Mre11: implicated via orthology, IEA based on MRE11 (Hsa)
- Msh2: implicated via orthology, IEA based on MSH2 (Hsa) | marker via orthology, IEA based on MSH2 (Hsa)
- Msh6 (mutS homolog 6): marker via orthology, IEA based on MSH6 (Hsa)
- mt-Atp8: implicated via orthology, IEA based on MT-ATP8 (Hsa)
- mt-Cytb: implicated via orthology, IEA based on MT-CYB (Hsa)
- mt-Nd2: implicated via orthology, IEA based on MT-ND2 (Hsa)
- Mthfr: implicated via orthology, IEA based on MTHFR (Hsa)
- Mtr: implicated via orthology, IEA based on MTR (Hsa)
- Muc1: marker via orthology, IEA based on MUC1 (Hsa)
- Muc5b (mucin 5B, oligomeric mucus/gel-forming): implicated via orthology, IEA based on MUC5B (Hsa)
- Myc: marker via orthology, IEA based on MYC (Hsa) | implicated via orthology, IEA based on MYC (Hsa)
- Nat1: implicated via orthology, IEA based on NAT2 (Hsa)
- Nat2: implicated via orthology, IEA based on NAT2 (Hsa)
- Nat3: implicated via orthology, IEA based on NAT2 (Hsa)
- Ncstn: implicated via orthology, IEA based on Ncstn (Mmu)
- Nme1: marker via orthology, IEA based on NME1 (Hsa)
- Nme2: marker via orthology, IEA based on NME2 (Hsa)
- Nme2-ps1: marker via orthology, IEA based on NME2 (Hsa)
- Nos3: marker via orthology, IEA based on NOS3 (Hsa)
- Nqo1: implicated, IDA PMID:21213404
- Phb1: marker, IEP PMID:8062216
- Plau (plasminogen activator, urokinase): implicated via orthology, IEA based on PLAU (Hsa) | implicated, IDA PMID:19010488
- Plk1: implicated via orthology, IEA based on PLK1 (Hsa) | marker via orthology, IEA based on PLK1 (Hsa)
- Pmf1: implicated via orthology, IEA based on PMF1 (Hsa)
- Pms2: implicated via orthology, IEA based on PMS2 (Hsa)
- Pparg: marker, IEP PMID:18712722
- Prkca: marker via orthology, IEA based on PRKCA (Hsa)
- Pten: implicated via orthology, IEA based on PTEN (Hsa), Pten (Mmu) | marker via orthology, IEA based on PTEN (Hsa)
- Ptgs2: implicated via orthology, IEA based on PTGS2 (Hsa) | marker via orthology, IEA based on PTGS2 (Hsa)
- Ralbp1: marker via orthology, IEA based on RALBP1 (Hsa)
- Ralbp1l1: marker via orthology, IEA based on RALBP1 (Hsa)
- Rassf1 (Ras association domain family member 1): implicated via orthology, IEA based on RASSF1 (Hsa)
- Rb1: marker via orthology, IEA based on RB1 (Hsa) | implicated via orthology, IEA based on RB1 (Hsa)
- Rela: marker via orthology, IEA based on RELA (Hsa)
- Retn: marker via orthology, IEA based on RETN (Hsa)
- Rhoa: marker via orthology, IEA based on RHOA (Hsa)
- Rras (RAS related): implicated via orthology, IEA based on RAS1 (Sce)
- Rras2: implicated via orthology, IEA based on RAS1 (Sce)
- Rrm2 (ribonucleotide reductase regulatory subunit M2): marker, IEP PMID:21139803 | marker via orthology, IEA based on RRM2 (Hsa)
- Runx3: implicated via orthology, IEA based on RUNX3 (Hsa)
- S100a8: marker via orthology, IEA based on S100A8 (Hsa) | marker, IEP PMID:17970044
- S100a9: marker via orthology, IEA based on S100A9 (Hsa) | marker, IEP PMID:17970044
- S100b: marker via orthology, IEA based on S100B (Hsa) | marker, IEP PMID:17970044
- Serpine1 (serpin family E member 1): implicated via orthology, IEA based on SERPINE1 (Hsa)
- Sfn: marker via orthology, IEA based on SFN (Hsa)
- Sfnl1: marker via orthology, IEA based on SFN (Hsa)
- Slc11a1: implicated via orthology, IEA based on SLC11A1 (Hsa)
- Smad4: marker via orthology, IEA based on SMAD4 (Hsa)
- Socs1: implicated via orthology, IEA based on SOCS1 (Hsa)
- Sod2: marker via orthology, IEA based on SOD2 (Hsa)
- Sox4: implicated via orthology, IEA based on SOX4 (Hsa)
- Sparc: marker via orthology, IEA based on SPARC (Hsa)
- Spink1: marker via orthology, IEA based on SPINK1 (Hsa)
- Spink1l: marker via orthology, IEA based on SPINK1 (Hsa)
- Spp1: marker via orthology, IEA based on SPP1 (Hsa)
- Srsf9: marker via orthology, IEA based on SRSF9 (Hsa)
- Sult1a1: implicated via orthology, IEA based on SULT1A1 (Hsa)
- Terc: marker via orthology, IEA based on TERC (Hsa)
- Tert: implicated via orthology, IEA based on TERT (Hsa)
- Tff1: marker via orthology, IEA based on TFF1 (Hsa)
- Tgfbr1: implicated via orthology, IEA based on TGFBR1 (Hsa)
- Thbs1 (thrombospondin 1): marker via orthology, IEA based on THBS1 (Hsa)
- Timp2: marker via orthology, IEA based on TIMP2 (Hsa)
- Timp3: implicated via orthology, IEA based on TIMP3 (Hsa)
- Tlr2: implicated via orthology, IEA based on TLR2 (Hsa)
- Tnfrsf10b: implicated via orthology, IEA based on TNFRSF10A (Hsa)
- Top2a: marker via orthology, IEA based on TOP2A (Hsa)
- Tp53: marker via orthology, IEA based on TP53 (Hsa)
- Tp63: marker via orthology, IEA based on TP63 (Hsa)
- Tp73: marker via orthology, IEA based on TP73 (Hsa)
- Trim29: implicated via orthology, IEA based on TRIM29 (Hsa)
- Tymp: marker via orthology, IEA based on TYMP (Hsa)
- Tyms: implicated, IDA PMID:18463958
- Ube2i (ubiquitin-conjugating enzyme E2I): marker via orthology, IEA based on UBE2I (Hsa)
- Vegfa: marker via orthology, IEA based on VEGFA (Hsa)
- Vegfc: marker via orthology, IEA based on VEGFC (Hsa)
- Vegfd: marker via orthology, IEA based on VEGFD (Hsa)
- Vhl: marker, IEP PMID:19399409
- Wif1: implicated via orthology, IEA based on WIF1 (Hsa)
- Wnt7b: marker via orthology, IEA based on WNT7B (Hsa)
- Xdh (xanthine dehydrogenase): implicated via orthology, IEA based on XDH (Hsa)
- Xrcc1: implicated via orthology, IEA based on XRCC1 (Hsa)

Further genes annotated to more specific terms (4):
Actl7a, Ca2, Kdm6a, Sf3b1
